GO term: taurine:sodium symporter activity
Species: Xenopus laevis
Database: Gene Ontology annotations
Description: Enables the transfer of a solute or solutes from one side of a membrane to the other according to the reaction: taurine(out) + Na+(out) = taurine(in) + Na+(in).
Identifier: GO:0005369
Parent terms: is a organic acid:sodium symporter activity; is a taurine transmembrane transporter activity
Aspect: molecular function
Evidence codes: IEA electronic annotation

Genes annotated directly (2):
- slc6a6.L (solute carrier family 6 member 6 L homeolog): enables, IEA
- slc6a6.S (solute carrier family 6 member 6 S homeolog): enables, IEA
